# CBX3 (chromobox 3) (part 2 of 5)

Organism: Homo sapiens
Source: GTRD 20.06
Method: at least one ChIP-seq meta-cluster of the factor in the promoter, -1000 to +100 bp from the transcription start site

Bound genes, continued:
CUL5, CUL9, CUTA, CUTALP, CUX1, CWC15, CWC22, CWC25, CWC27, CWF19L1, CWF19L2, CXCL13, CXCL16, CXCL3, CXCR6, CXorf58, CXXC5, CYB561, CYB561A3, CYB5B, CYB5D1, CYB5R1, CYB5R3, CYB5R4, CYBC1,
CYBRD1, CYC1, CYCSP23, CYFIP2, CYGB, CYKILR, CYP19A1, CYP1B1-AS1, CYP20A1, CYP24A1, CYP26A1, CYP2D6, CYP2E1, CYP2F1, CYP2R1, CYP2U1-AS1, CYP3A5, CYP3A54P, CYP4V2, CYP4X1, CYP51A1, CYP51A1-AS1, CYREN, CYRIB, CYS1,
CYSTM1, CYTH1, CYTH3, CYTH4, CYYR1-AS1, D21S2088E, D2HGDH, DAAM1, DAB1, DAB1-AS1, DAB2, DAB2IP, DAD1, DAGLA, DAGLB, DAP-DT, DAPK1, DAPK2-AS1, DAPP1, DAZAP1, DAZL, DBF4, DBF4B, DBI, DBIL5P,
DBN1, DBNDD2, DBNL, DBP, DBX1, DCAF11, DCAF13, DCAF16, DCAF17, DCAF4L2, DCAF5, DCAF7, DCAF8, DCAF8-DT, DCAKD, DCBLD2, DCDC1, DCDC2, DCHS1, DCLK1, DCLRE1C, DCP1A, DCP1B, DCP2, DCPH1,
DCST1, DCST2, DCSTAMP, DCTD, DCTN1, DCTN2, DCTN4, DCTN5, DCTN6, DCTN6-DT, DCTPP1, DCUN1D1, DCUN1D5, DCXR, DCXR-DT, DDAH2, DDB1, DDHD2, DDIAS, DDIT4, DDIT4-AS1, DDOST, DDR1, DDX1, DDX10,
DDX11L10, DDX11L17, DDX11L2, DDX11L5, DDX18, DDX19A, DDX19A-DT, DDX19B, DDX21, DDX23, DDX25, DDX39A, DDX39B, DDX39BP2, DDX4, DDX41, DDX46, DDX47, DDX49, DDX5, DDX50, DDX51, DDX52, DDX54, DDX55,
DDX56, DDX59, DDX6, DDX60, DDX60L, DEAF1, DECR1, DECR2, DEF6, DEF8, DEFB121, DEFB122, DEFB123, DEGS1, DEK, DELEC1, DENND2D, DENND3, DENND4A, DENND4B, DENND5B-AS1, DENND6A, DENND6A-DT, DENR, DEPDC1,
DEPDC1B, DEPDC4, DEPDC5, DEPDC7, DEPP1, DEPTOR, DERA, DERL2, DESI1, DESI2, DET1, DEUP1, DFFA, DFFB, DGAT1, DGAT2, DGAT2-DT, DGCR2, DGCR6L, DGCR8, DGKA, DGKB, DGKG, DGKZ, DGLUCY,
DGUOK, DHDDS, DHFR, DHODH, DHPS, DHRS12, DHRS13, DHRS9, DHTKD1, DHX16, DHX30, DHX32, DHX33, DHX34, DHX35, DHX36, DHX40, DHX8, DHX9, DIABLO, DIAPH1, DIAPH1-AS1, DIAPH2-AS1, DIAPH3-AS1, DICER1,
DIDO1, DIP2A, DIP2B, DIP2C-AS1, DIPK1B, DIRC3, DIS3L, DIS3L2, DISC1, DISP1, DIXDC1, DKK3, DKKL1, DLC1, DLEC1, DLEC1P1, DLEU2, DLG1, DLG2, DLG3, DLGAP1-AS6, DLGAP4, DLK2, DLL4, DLX3,
DLX4, DMAC2L, DMAP1, DMP1-AS1, DMPK, DMTF1, DMTN, DMXL2, DNA2, DNAAF3, DNAAF5, DNAH10, DNAH11, DNAH14, DNAH7, DNAH8, DNAI1, DNAI4, DNAJA2, DNAJA3, DNAJA4, DNAJA4-DT, DNAJB11, DNAJB12, DNAJB13,
DNAJB14, DNAJB4, DNAJB6, DNAJB6P5, DNAJC1, DNAJC10, DNAJC11, DNAJC16, DNAJC17, DNAJC18, DNAJC19, DNAJC2, DNAJC22, DNAJC24, DNAJC25, DNAJC25-GNG10, DNAJC27-AS1, DNAJC3, DNAJC3-DT, DNAJC6, DNAJC7, DNAJC9, DNAJC9-AS1, DNASE1, DNASE2B,
DNHD1, DNLZ, DNM1, DNM1L, DNM2, DNM3, DNMBP, DNMT1, DNMT3A, DNMT3B, DNPH1, DNTTIP1, DNTTIP2, DOC2A, DOCK10, DOCK2, DOCK8, DOCK9, DOLK, DOLPP1, DONSON, DOP1A, DORIP1, DPAGT1, DPCD,
DPEP1, DPF1, DPH1, DPH5-DT, DPH6, DPH6-DT, DPH7, DPM1, DPM2, DPM3, DPP10, DPP3, DPP8, DPP9, DPPA4P2, DPRXP2, DPY19L2, DPY19L2P1, DPY19L3, DPY19L3-DT, DPY19L4, DPY30, DPYD, DPYD-AS1, DPYS,
DPYSL3, DR1, DRAM1, DRAM2, DRAP1, DRC12, DRC2, DRC4, DRC9, DRG2, DROSHA, DSCAM, DSCAML1, DSCC1, DSCR4, DSCR8, DSE, DSG4, DST, DSTNP3, DSTYK, DTD1, DTL, DTNA, DTNB,
DTWD1, DTWD2, DTX3, DTX4, DUS1L, DUS3L, DUSP11, DUSP12, DUSP13B, DUSP14, DUSP19, DUSP22, DUSP23, DUSP28, DUSP5, DUSP6, DUSP7, DUTP6, DUX4, DUX4L17, DUX4L18, DUX4L34, DUX4L37, DVL3, DYM,
DYNC1H1, DYNC1I2, DYNC1LI2, DYNC2H1, DYNC2I1, DYNC2I2, DYNC2LI1, DYNLL1, DYNLL2, DYNLRB1, DYNLRB2, DYNLT2B, DYNLT4, DYRK1A, DYRK2, DYRK3, DYRK4, DYSF, DZANK1, DZIP1L, DZIP3, E2F1, E2F4, E2F5, E2F6,
E2F7, E2F8, EAF1, EAF2, EARS2, EBAG9, EBF1, EBF4, EBI3, EBLN3P, EBNA1BP2, ECD, ECE1, ECE2, ECH1, ECHDC1, ECHDC2, ECHDC3, ECHS1, ECI1, ECI2, ECI2-DT, ECPAS, ECT2, EDARADD,
EDC4, EDEM1, EDEM3, EDF1, EEA1, EED, EEF1A1P20, EEF1A1P23, EEF1A1P25, EEF1A1P44, EEF1AKMT3, EEF1D, EEF1DP8, EEF2K, EEFSEC, EEIG2, EEPD1, EFCAB10, EFCAB13, EFCAB3, EFCAB6, EFCAB7, EFCAB8, EFCC1, EFEMP2,
EFHB, EFHC1, EFHD1, EFL1, EFNA3, EFNA5, EFNB2, EGF, EGFL7, EGFL8, EGFLAM, EGLN2, EGR2, EHBP1, EHBP1L1, EHD1, EHF, EHHADH, EHHADH-AS1, EHMT1, EI24, EI24P6, EID2, EIF1AD, EIF1AX,
EIF1B, EIF2AK1, EIF2AK4, EIF2B1, EIF2B3, EIF2B4, EIF2B5, EIF2D, EIF2S2, EIF3A, EIF3B, EIF3D, EIF3E, EIF3EP4, EIF3F, EIF3G, EIF3H, EIF3J, EIF3J-DT, EIF3M, EIF4A2, EIF4B, EIF4BP8, EIF4E, EIF4E2,
EIF4EBP2, EIF4EBP3, EIF4ENIF1, EIF4G1, EIF4G2, EIF4G3, EIF4H, EIF5, EIF5A2, EIF5B, ELAC2, ELAPOR2, ELAVL1, ELAVL4, ELF1, ELF3, ELFN1, ELFN1-AS1, ELFN2, ELK4, ELL, ELL2, ELL3, ELMOD1, ELMOD2,
ELMOD3, ELN, ELN-AS1, ELOC, ELOVL1, ELOVL2, ELOVL2-AS1, ELOVL3, ELOVL6, ELP1, ELP2, EMB, EMC1-AS1, EMC10, EMC2, EMC3, EMC4, EMC6, EMC7, EMC8, EMC9, EME2, EMG1, EMG1-1, EMID1,
EML1, EML2, EML2-AS1, EML4, EML4-AS1, EML6, EMP2, EMP3, EMSY-DT, EMX1, EN1, ENAH, ENAM, ENDOD1, ENDOG, ENDOV, ENG, ENKD1, ENKUR, ENO1, ENOPH1, ENOSF1, ENPP2, ENPP3, ENPP5,
ENSG00000004866, ENSG00000063587, ENSG00000064489, ENSG00000100101, ENSG00000105793, ENSG00000105889, ENSG00000111780, ENSG00000111850, ENSG00000114374, ENSG00000120341, ENSG00000120709, ENSG00000124224, ENSG00000124593, ENSG00000126861, ENSG00000130703, ENSG00000132832, ENSG00000133808, ENSG00000133961, ENSG00000139323, ENSG00000140650, ENSG00000141858, ENSG00000142539, ENSG00000144158, ENSG00000144455, ENSG00000144785,
ENSG00000145075, ENSG00000145391, ENSG00000148362, ENSG00000149557, ENSG00000151327, ENSG00000154874, ENSG00000156273, ENSG00000157021, ENSG00000158169, ENSG00000158482, ENSG00000159216, ENSG00000162840, ENSG00000163156, ENSG00000163602, ENSG00000164393, ENSG00000164616, ENSG00000166272, ENSG00000166848, ENSG00000168852, ENSG00000169093, ENSG00000169253, ENSG00000171570, ENSG00000171714, ENSG00000173366, ENSG00000173810,
ENSG00000174840, ENSG00000175170, ENSG00000175730, ENSG00000176007, ENSG00000176222, ENSG00000176700, ENSG00000176912, ENSG00000176933, ENSG00000177337, ENSG00000178082, ENSG00000178636, ENSG00000179038, ENSG00000179101, ENSG00000181135, ENSG00000181355, ENSG00000182621, ENSG00000182814, ENSG00000182912, ENSG00000183663, ENSG00000184220, ENSG00000184423, ENSG00000185168, ENSG00000186047, ENSG00000186301, ENSG00000186448,
ENSG00000186854, ENSG00000187172, ENSG00000187999, ENSG00000188002, ENSG00000188086, ENSG00000188280, ENSG00000188459, ENSG00000188646, ENSG00000188801, ENSG00000188850, ENSG00000196085, ENSG00000196205, ENSG00000196295, ENSG00000196605, ENSG00000196741, ENSG00000196826, ENSG00000197099, ENSG00000197376, ENSG00000197536, ENSG00000197692, ENSG00000197943, ENSG00000198106, ENSG00000198454, ENSG00000198948, ENSG00000199480,
ENSG00000199786, ENSG00000199927, ENSG00000200385, ENSG00000200895, ENSG00000201533, ENSG00000201931, ENSG00000202187, ENSG00000203321, ENSG00000203435, ENSG00000203441, ENSG00000203498, ENSG00000203616, ENSG00000203804, ENSG00000204055, ENSG00000204188, ENSG00000204403, ENSG00000204709, ENSG00000204872, ENSG00000205105, ENSG00000205361, ENSG00000205464, ENSG00000205754, ENSG00000206120, ENSG00000206549, ENSG00000206828,
ENSG00000206854, ENSG00000211808, ENSG00000212395, ENSG00000213032, ENSG00000213045, ENSG00000213046, ENSG00000213063, ENSG00000213091, ENSG00000213133, ENSG00000213160, ENSG00000213204, ENSG00000213212, ENSG00000213216, ENSG00000213228, ENSG00000213352, ENSG00000213403, ENSG00000213509, ENSG00000213525, ENSG00000213558, ENSG00000213644, ENSG00000213730, ENSG00000213731, ENSG00000213778, ENSG00000213875, ENSG00000213904,
ENSG00000214018, ENSG00000214051, ENSG00000214067, ENSG00000214089, ENSG00000214145, ENSG00000214178, ENSG00000214189, ENSG00000214192, ENSG00000214195, ENSG00000214283, ENSG00000214330, ENSG00000214347, ENSG00000214369, ENSG00000214743, ENSG00000214759, ENSG00000214869, ENSG00000214881, ENSG00000214900, ENSG00000214908, ENSG00000214999, ENSG00000215006, ENSG00000215067, ENSG00000215096, ENSG00000215117, ENSG00000215154,
ENSG00000215156, ENSG00000215158, ENSG00000215221, ENSG00000215237, ENSG00000215296, ENSG00000215440, ENSG00000215448, ENSG00000215483, ENSG00000215790, ENSG00000215838, ENSG00000216307, ENSG00000216687, ENSG00000216811, ENSG00000216938, ENSG00000218027, ENSG00000218029, ENSG00000218198, ENSG00000218428, ENSG00000218586, ENSG00000218772, ENSG00000218986, ENSG00000219163, ENSG00000219222, ENSG00000219329, ENSG00000219532,
ENSG00000219627, ENSG00000219992, ENSG00000220347, ENSG00000220412, ENSG00000220483, ENSG00000220871, ENSG00000221514, ENSG00000222439, ENSG00000222448, ENSG00000223375, ENSG00000223398, ENSG00000223419, ENSG00000223452, ENSG00000223475, ENSG00000223476, ENSG00000223478, ENSG00000223503, ENSG00000223508, ENSG00000223546, ENSG00000223635, ENSG00000223679, ENSG00000223745, ENSG00000223768, ENSG00000223782, ENSG00000223797,
ENSG00000223828, ENSG00000224032, ENSG00000224039, ENSG00000224059, ENSG00000224063, ENSG00000224086, ENSG00000224126, ENSG00000224157, ENSG00000224167, ENSG00000224273, ENSG00000224289, ENSG00000224301, ENSG00000224321, ENSG00000224334, ENSG00000224358, ENSG00000224412, ENSG00000224426, ENSG00000224441, ENSG00000224465, ENSG00000224486, ENSG00000224505, ENSG00000224566, ENSG00000224594, ENSG00000224614, ENSG00000224669,
ENSG00000224713, ENSG00000224727, ENSG00000224769, ENSG00000224806, ENSG00000224807, ENSG00000224825, ENSG00000224858, ENSG00000224897, ENSG00000224988, ENSG00000225026, ENSG00000225046, ENSG00000225078, ENSG00000225112, ENSG00000225138, ENSG00000225155, ENSG00000225173, ENSG00000225183, ENSG00000225185, ENSG00000225205, ENSG00000225253, ENSG00000225255, ENSG00000225336, ENSG00000225358, ENSG00000225365, ENSG00000225446,
ENSG00000225451, ENSG00000225473, ENSG00000225507, ENSG00000225511, ENSG00000225513, ENSG00000225639, ENSG00000225642, ENSG00000225675, ENSG00000225712, ENSG00000225726, ENSG00000225746, ENSG00000225760, ENSG00000225811, ENSG00000225813, ENSG00000225880, ENSG00000225885, ENSG00000225900, ENSG00000225904, ENSG00000225914, ENSG00000225920, ENSG00000225969, ENSG00000226013, ENSG00000226025, ENSG00000226048, ENSG00000226055,
ENSG00000226057, ENSG00000226074, ENSG00000226119, ENSG00000226200, ENSG00000226211, ENSG00000226212, ENSG00000226239, ENSG00000226285, ENSG00000226314, ENSG00000226324, ENSG00000226419, ENSG00000226435, ENSG00000226440, ENSG00000226445, ENSG00000226539, ENSG00000226570, ENSG00000226577, ENSG00000226595, ENSG00000226652, ENSG00000226659, ENSG00000226683, ENSG00000226747, ENSG00000226783, ENSG00000226803, ENSG00000226864,
ENSG00000226900, ENSG00000226945, ENSG00000227014, ENSG00000227036, ENSG00000227038, ENSG00000227064, ENSG00000227078, ENSG00000227110, ENSG00000227121, ENSG00000227141, ENSG00000227177, ENSG00000227201, ENSG00000227245, ENSG00000227271, ENSG00000227291, ENSG00000227295, ENSG00000227370, ENSG00000227540, ENSG00000227543, ENSG00000227593, ENSG00000227671, ENSG00000227706, ENSG00000227710, ENSG00000227722, ENSG00000227742,
ENSG00000227755, ENSG00000227775, ENSG00000227785, ENSG00000227834, ENSG00000227862, ENSG00000227946, ENSG00000227962, ENSG00000228044, ENSG00000228065, ENSG00000228134, ENSG00000228144, ENSG00000228161, ENSG00000228175, ENSG00000228215, ENSG00000228242, ENSG00000228274, ENSG00000228288, ENSG00000228291, ENSG00000228293, ENSG00000228323, ENSG00000228348, ENSG00000228350, ENSG00000228432, ENSG00000228548, ENSG00000228589,
ENSG00000228616, ENSG00000228624, ENSG00000228663, ENSG00000228683, ENSG00000228737, ENSG00000228750, ENSG00000228782, ENSG00000228791, ENSG00000228798, ENSG00000228817, ENSG00000228839, ENSG00000228903, ENSG00000228917, ENSG00000228933, ENSG00000228953, ENSG00000228956, ENSG00000228962, ENSG00000228976, ENSG00000229013, ENSG00000229104, ENSG00000229115, ENSG00000229140, ENSG00000229152, ENSG00000229155, ENSG00000229237,
ENSG00000229334, ENSG00000229388, ENSG00000229421, ENSG00000229440, ENSG00000229473, ENSG00000229486, ENSG00000229497, ENSG00000229582, ENSG00000229595, ENSG00000229625, ENSG00000229658, ENSG00000229666, ENSG00000229703, ENSG00000229704, ENSG00000229766, ENSG00000229831, ENSG00000229900, ENSG00000229944, ENSG00000229988, ENSG00000230021, ENSG00000230026, ENSG00000230030, ENSG00000230067, ENSG00000230104, ENSG00000230124,
ENSG00000230185, ENSG00000230204, ENSG00000230212, ENSG00000230216, ENSG00000230244, ENSG00000230258, ENSG00000230295, ENSG00000230310, ENSG00000230438, ENSG00000230457, ENSG00000230477, ENSG00000230530, ENSG00000230535, ENSG00000230565, ENSG00000230595, ENSG00000230612, ENSG00000230618, ENSG00000230731, ENSG00000230866, ENSG00000230899, ENSG00000230955, ENSG00000231018, ENSG00000231031, ENSG00000231060, ENSG00000231086,
ENSG00000231136, ENSG00000231150, ENSG00000231188, ENSG00000231222, ENSG00000231234, ENSG00000231261, ENSG00000231265, ENSG00000231276, ENSG00000231294, ENSG00000231304, ENSG00000231310, ENSG00000231378, ENSG00000231409, ENSG00000231471, ENSG00000231504, ENSG00000231513, ENSG00000231579, ENSG00000231585, ENSG00000231625, ENSG00000231747, ENSG00000231755, ENSG00000231770, ENSG00000231793, ENSG00000231802, ENSG00000231827,
ENSG00000231840, ENSG00000231856, ENSG00000231909, ENSG00000231920, ENSG00000231991, ENSG00000232022, ENSG00000232065, ENSG00000232090, ENSG00000232098, ENSG00000232104, ENSG00000232105, ENSG00000232142, ENSG00000232174, ENSG00000232187, ENSG00000232202, ENSG00000232212, ENSG00000232354, ENSG00000232375, ENSG00000232622, ENSG00000232633, ENSG00000232722, ENSG00000232783, ENSG00000232813, ENSG00000232815, ENSG00000232879,
ENSG00000232882, ENSG00000232896, ENSG00000232901, ENSG00000232908, ENSG00000232909, ENSG00000232915, ENSG00000232917, ENSG00000232950, ENSG00000232989, ENSG00000233105, ENSG00000233108, ENSG00000233111, ENSG00000233117, ENSG00000233170, ENSG00000233203, ENSG00000233213, ENSG00000233236, ENSG00000233246, ENSG00000233328, ENSG00000233352, ENSG00000233396, ENSG00000233437, ENSG00000233487, ENSG00000233492, ENSG00000233509,
ENSG00000233529, ENSG00000233643, ENSG00000233703, ENSG00000233720, ENSG00000233727, ENSG00000233782, ENSG00000233797, ENSG00000233806, ENSG00000233825, ENSG00000233836, ENSG00000233937, ENSG00000233943, ENSG00000233974, ENSG00000234004, ENSG00000234122, ENSG00000234136, ENSG00000234142, ENSG00000234219, ENSG00000234233, ENSG00000234323, ENSG00000234337, ENSG00000234382, ENSG00000234391, ENSG00000234425, ENSG00000234476,
ENSG00000234494, ENSG00000234556, ENSG00000234695, ENSG00000234713, ENSG00000234724, ENSG00000234784, ENSG00000234838, ENSG00000234844, ENSG00000235021, ENSG00000235028, ENSG00000235035, ENSG00000235044, ENSG00000235051, ENSG00000235052, ENSG00000235058, ENSG00000235062, ENSG00000235083, ENSG00000235084, ENSG00000235101, ENSG00000235113, ENSG00000235128, ENSG00000235141, ENSG00000235166, ENSG00000235182, ENSG00000235253,
ENSG00000235297, ENSG00000235303, ENSG00000235312, ENSG00000235339, ENSG00000235354, ENSG00000235371, ENSG00000235386, ENSG00000235410, ENSG00000235497, ENSG00000235549, ENSG00000235669, ENSG00000235672, ENSG00000235685, ENSG00000235738, ENSG00000235819, ENSG00000235857, ENSG00000235879, ENSG00000235910, ENSG00000235943, ENSG00000235944, ENSG00000235945, ENSG00000236021, ENSG00000236115, ENSG00000236121, ENSG00000236136,
ENSG00000236153, ENSG00000236240, ENSG00000236318, ENSG00000236347, ENSG00000236352, ENSG00000236354, ENSG00000236430, ENSG00000236508, ENSG00000236519, ENSG00000236539, ENSG00000236549, ENSG00000236643, ENSG00000236677, ENSG00000236686, ENSG00000236860, ENSG00000237021, ENSG00000237073, ENSG00000237099, ENSG00000237138, ENSG00000237154, ENSG00000237193, ENSG00000237227, ENSG00000237298, ENSG00000237301, ENSG00000237352,
ENSG00000237398, ENSG00000237436, ENSG00000237438, ENSG00000237444, ENSG00000237453, ENSG00000237514, ENSG00000237586, ENSG00000237590, ENSG00000237643, ENSG00000237716, ENSG00000237754, ENSG00000237775, ENSG00000237854, ENSG00000237920, ENSG00000237945, ENSG00000237947, ENSG00000237978, ENSG00000237980, ENSG00000237982, ENSG00000237990, ENSG00000238076, ENSG00000238132, ENSG00000238178, ENSG00000238250, ENSG00000238266,
ENSG00000238279, ENSG00000238287, ENSG00000238290, ENSG00000238324, ENSG00000238755, ENSG00000239112, ENSG00000239293, ENSG00000239332, ENSG00000239523, ENSG00000239528, ENSG00000239602, ENSG00000239828, ENSG00000239899, ENSG00000239944, ENSG00000239969, ENSG00000239985, ENSG00000240048, ENSG00000240050, ENSG00000240103, ENSG00000240122, ENSG00000240163, ENSG00000240216, ENSG00000240271, ENSG00000240338, ENSG00000240435,
ENSG00000240489, ENSG00000240520, ENSG00000240535, ENSG00000240667, ENSG00000240704, ENSG00000240804, ENSG00000240914, ENSG00000241383, ENSG00000241695, ENSG00000241721, ENSG00000241767, ENSG00000241810, ENSG00000241879, ENSG00000241907, ENSG00000241913, ENSG00000241947, ENSG00000241950, ENSG00000242041, ENSG00000242073, ENSG00000242147, ENSG00000242152, ENSG00000242162, ENSG00000242292, ENSG00000242307, ENSG00000242314,
ENSG00000242326, ENSG00000242387, ENSG00000242573, ENSG00000242613, ENSG00000242686, ENSG00000242756, ENSG00000242948, ENSG00000243024, ENSG00000243085, ENSG00000243243, ENSG00000243280, ENSG00000243368, ENSG00000243385, ENSG00000243403, ENSG00000243491, ENSG00000243531, ENSG00000243584, ENSG00000243675, ENSG00000243721, ENSG00000243766, ENSG00000243799, ENSG00000244119, ENSG00000244153, ENSG00000244167, ENSG00000244247,
ENSG00000244273, ENSG00000244283, ENSG00000244493, ENSG00000244513, ENSG00000244560, ENSG00000244561, ENSG00000244571, ENSG00000244585, ENSG00000244619, ENSG00000244642, ENSG00000244668, ENSG00000244676, ENSG00000245281, ENSG00000245385, ENSG00000245526, ENSG00000245552, ENSG00000245750, ENSG00000245904, ENSG00000245910, ENSG00000245958, ENSG00000246250, ENSG00000246263, ENSG00000246851, ENSG00000246982, ENSG00000247199,
ENSG00000247317, ENSG00000247324, ENSG00000247699, ENSG00000247844, ENSG00000247872, ENSG00000248092, ENSG00000248161, ENSG00000248215, ENSG00000248236, ENSG00000248275, ENSG00000248336, ENSG00000248351, ENSG00000248444, ENSG00000248456, ENSG00000248503, ENSG00000248515, ENSG00000248538, ENSG00000248543, ENSG00000248585, ENSG00000248651, ENSG00000248693, ENSG00000248715, ENSG00000248772, ENSG00000248861, ENSG00000248925,
ENSG00000248993, ENSG00000249028, ENSG00000249069, ENSG00000249085, ENSG00000249140, ENSG00000249152, ENSG00000249238, ENSG00000249249, ENSG00000249253, ENSG00000249259, ENSG00000249266, ENSG00000249287, ENSG00000249290, ENSG00000249307, ENSG00000249345, ENSG00000249363, ENSG00000249378, ENSG00000249400, ENSG00000249406, ENSG00000249433, ENSG00000249540, ENSG00000249599, ENSG00000249650, ENSG00000249669, ENSG00000249735,
ENSG00000249738, ENSG00000249744, ENSG00000249747, ENSG00000249776, ENSG00000249806, ENSG00000249819, ENSG00000249967, ENSG00000249976, ENSG00000249996, ENSG00000250016, ENSG00000250061, ENSG00000250115, ENSG00000250129, ENSG00000250159, ENSG00000250189, ENSG00000250195, ENSG00000250222, ENSG00000250231, ENSG00000250264, ENSG00000250299, ENSG00000250319, ENSG00000250472, ENSG00000250494, ENSG00000250519, ENSG00000250522,
ENSG00000250574, ENSG00000250587, ENSG00000250603, ENSG00000250634, ENSG00000250666, ENSG00000250705, ENSG00000250752, ENSG00000250762, ENSG00000250790, ENSG00000250839, ENSG00000250857, ENSG00000250869, ENSG00000250900, ENSG00000250910, ENSG00000250913, ENSG00000250933, ENSG00000251003, ENSG00000251066, ENSG00000251105, ENSG00000251131, ENSG00000251161, ENSG00000251209, ENSG00000251279, ENSG00000251301, ENSG00000251311,
ENSG00000251356, ENSG00000251368, ENSG00000251391, ENSG00000251539, ENSG00000251550, ENSG00000251569, ENSG00000251604, ENSG00000251639, ENSG00000251648, ENSG00000251675, ENSG00000251680, ENSG00000251689, ENSG00000252211, ENSG00000252284, ENSG00000252824, ENSG00000252852, ENSG00000253072, ENSG00000253118, ENSG00000253124, ENSG00000253218, ENSG00000253227, ENSG00000253234, ENSG00000253299, ENSG00000253320, ENSG00000253329,
ENSG00000253346, ENSG00000253364, ENSG00000253374, ENSG00000253379, ENSG00000253380, ENSG00000253383, ENSG00000253394, ENSG00000253395, ENSG00000253413, ENSG00000253415, ENSG00000253438, ENSG00000253507, ENSG00000253552, ENSG00000253582, ENSG00000253603, ENSG00000253605, ENSG00000253610, ENSG00000253618, ENSG00000253623, ENSG00000253630, ENSG00000253633, ENSG00000253654, ENSG00000253669, ENSG00000253677, ENSG00000253721,
ENSG00000253723, ENSG00000253760, ENSG00000253772, ENSG00000253799, ENSG00000253852, ENSG00000253913, ENSG00000253920, ENSG00000253923, ENSG00000253930, ENSG00000253966, ENSG00000253971, ENSG00000253981, ENSG00000254023, ENSG00000254027, ENSG00000254067, ENSG00000254099, ENSG00000254106, ENSG00000254114, ENSG00000254119, ENSG00000254131, ENSG00000254163, ENSG00000254182, ENSG00000254195, ENSG00000254198, ENSG00000254216,
ENSG00000254223, ENSG00000254262, ENSG00000254274, ENSG00000254275, ENSG00000254286, ENSG00000254332, ENSG00000254344, ENSG00000254348, ENSG00000254363, ENSG00000254427, ENSG00000254442, ENSG00000254455, ENSG00000254457, ENSG00000254481, ENSG00000254483, ENSG00000254536, ENSG00000254564, ENSG00000254584, ENSG00000254616, ENSG00000254633, ENSG00000254635, ENSG00000254670, ENSG00000254678, ENSG00000254680, ENSG00000254699,
ENSG00000254708, ENSG00000254725, ENSG00000254732, ENSG00000254767, ENSG00000254780, ENSG00000254791, ENSG00000254842, ENSG00000254929, ENSG00000254973, ENSG00000254974, ENSG00000254979, ENSG00000255054, ENSG00000255063, ENSG00000255091, ENSG00000255093, ENSG00000255109, ENSG00000255136, ENSG00000255146, ENSG00000255166, ENSG00000255198, ENSG00000255207, ENSG00000255227, ENSG00000255234, ENSG00000255236, ENSG00000255254,
ENSG00000255315, ENSG00000255339, ENSG00000255376, ENSG00000255432, ENSG00000255439, ENSG00000255442, ENSG00000255443, ENSG00000255471, ENSG00000255489, ENSG00000255508, ENSG00000255513, ENSG00000255533, ENSG00000255568, ENSG00000255575, ENSG00000255595, ENSG00000255641, ENSG00000255663, ENSG00000255666, ENSG00000255714, ENSG00000255723, ENSG00000255790, ENSG00000255819, ENSG00000255835, ENSG00000255838, ENSG00000255864,
ENSG00000255951, ENSG00000255968, ENSG00000256007, ENSG00000256028, ENSG00000256030, ENSG00000256035, ENSG00000256044, ENSG00000256100, ENSG00000256128, ENSG00000256209, ENSG00000256276, ENSG00000256377, ENSG00000256494, ENSG00000256557, ENSG00000256594, ENSG00000256632, ENSG00000256643, ENSG00000256646, ENSG00000256810, ENSG00000256825, ENSG00000256835, ENSG00000256861, ENSG00000256906, ENSG00000256950, ENSG00000256966,
ENSG00000256984, ENSG00000257037, ENSG00000257062, ENSG00000257065, ENSG00000257094, ENSG00000257114, ENSG00000257119, ENSG00000257129, ENSG00000257135, ENSG00000257157, ENSG00000257159, ENSG00000257169, ENSG00000257191, ENSG00000257221, ENSG00000257289, ENSG00000257296, ENSG00000257303, ENSG00000257355, ENSG00000257379, ENSG00000257433, ENSG00000257464, ENSG00000257488, ENSG00000257497, ENSG00000257507, ENSG00000257512,
ENSG00000257531, ENSG00000257658, ENSG00000257674, ENSG00000257800, ENSG00000257808, ENSG00000257818, ENSG00000257897, ENSG00000257906, ENSG00000257915, ENSG00000257920, ENSG00000257921, ENSG00000257924, ENSG00000257954, ENSG00000257994, ENSG00000257998, ENSG00000258017, ENSG00000258038, ENSG00000258052, ENSG00000258077, ENSG00000258082, ENSG00000258090, ENSG00000258101, ENSG00000258117, ENSG00000258125, ENSG00000258168,
ENSG00000258175, ENSG00000258179, ENSG00000258186, ENSG00000258205, ENSG00000258256, ENSG00000258285, ENSG00000258325, ENSG00000258352, ENSG00000258375, ENSG00000258404, ENSG00000258425, ENSG00000258457, ENSG00000258465, ENSG00000258467, ENSG00000258560, ENSG00000258563, ENSG00000258569, ENSG00000258590, ENSG00000258620, ENSG00000258623, ENSG00000258665, ENSG00000258674, ENSG00000258728, ENSG00000258739, ENSG00000258752,
ENSG00000258776, ENSG00000258802, ENSG00000258816, ENSG00000258825, ENSG00000258864, ENSG00000258881, ENSG00000258915, ENSG00000258957, ENSG00000258964, ENSG00000258968, ENSG00000258990, ENSG00000258999, ENSG00000259078, ENSG00000259100, ENSG00000259130, ENSG00000259132, ENSG00000259140, ENSG00000259164, ENSG00000259167, ENSG00000259235, ENSG00000259251, ENSG00000259265, ENSG00000259275, ENSG00000259296, ENSG00000259338,
ENSG00000259342, ENSG00000259347, ENSG00000259350, ENSG00000259353, ENSG00000259354, ENSG00000259421, ENSG00000259425, ENSG00000259467, ENSG00000259475, ENSG00000259493, ENSG00000259522, ENSG00000259558, ENSG00000259564, ENSG00000259602, ENSG00000259603, ENSG00000259657, ENSG00000259669, ENSG00000259709, ENSG00000259712, ENSG00000259717, ENSG00000259738, ENSG00000259755, ENSG00000259781, ENSG00000259788, ENSG00000259826,
ENSG00000259854, ENSG00000259864, ENSG00000259867, ENSG00000259943, ENSG00000259984, ENSG00000260000, ENSG00000260101, ENSG00000260103, ENSG00000260152, ENSG00000260156, ENSG00000260159, ENSG00000260213, ENSG00000260219, ENSG00000260234, ENSG00000260281, ENSG00000260342, ENSG00000260350, ENSG00000260352, ENSG00000260371, ENSG00000260404, ENSG00000260413, ENSG00000260430, ENSG00000260497, ENSG00000260498, ENSG00000260537,
ENSG00000260572, ENSG00000260608, ENSG00000260657, ENSG00000260669, ENSG00000260714, ENSG00000260729, ENSG00000260742, ENSG00000260905, ENSG00000260927, ENSG00000260990, ENSG00000260992, ENSG00000261002, ENSG00000261029, ENSG00000261057, ENSG00000261067, ENSG00000261071, ENSG00000261147, ENSG00000261232, ENSG00000261348, ENSG00000261395, ENSG00000261424, ENSG00000261431, ENSG00000261439, ENSG00000261457, ENSG00000261471,
ENSG00000261472, ENSG00000261514, ENSG00000261559, ENSG00000261575, ENSG00000261606, ENSG00000261717, ENSG00000261761, ENSG00000261804, ENSG00000261832, ENSG00000261884, ENSG00000261886, ENSG00000261965, ENSG00000262000, ENSG00000262001, ENSG00000262099, ENSG00000262352, ENSG00000262560, ENSG00000262633, ENSG00000262660, ENSG00000262691, ENSG00000262759, ENSG00000262879, ENSG00000263020, ENSG00000263045, ENSG00000263063
